Compound: PD231310
Species: Homo sapiens
Database: Probes & Drugs

Targets (6):
- FTL (ferritin light chain): biochemical pActivity 4.4
- MC4R (melanocortin 4 receptor): cellular pActivity 5.42
- PTPN11 (protein tyrosine phosphatase non-receptor type 11): biochemical pActivity 5.3
- MAPT (microtubule associated protein tau): biochemical pActivity 4.85
- WRN (WRN RecQ like helicase): biochemical pActivity 7.46
- RORC (RAR related orphan receptor C): biochemical pActivity 4.85
